Structure: AVF
Species: Caenorhabditis elegans
Database: WormBase anatomy annotations
Description: Neuron class of two interneurons, processes in ventral cord and ring, few synapses.
Identifier: WBbt:0003851
Parent terms: is a interneuron
Child terms with annotated genes: AVFL (227); AVFR (36)

Genes expressed here: enriched, WBPaper00061651 (76):
B0361.4, C08D8.7, C34B4.3, cdka-1, ceh-6, chdp-1, daf-16, deg-1, edc-3, egl-21, egl-3, F22F4.4, F22F7.7, F35C8.9, F44E5.4, F44E5.5, F53A10.2, F58B4.2, F58H10.1, flp-27, fmi-1, frpr-14, gdi-1, gtnt-48, H11E01.3,
H23L24.1, ham-1, hsp-16.11, hsp-70, ida-1, K07C11.7, K10C9.1, kcnl-1, kin-1, kin-29, lin-11, linc-7, M01H9.3, M05D6.5, mec-7, mlt-9, nep-21, nhr-95, nlp-14, nlp-3, nlp-35, nssp-16, nssp-53, obr-3, pgal-1,
pghm-1, pkg-2, rabr-1, rilp-1, rskn-1, sbt-1, spe-15, srb-16, T01G1.2, T27E4.7, taap-1, tag-180, tba-1, tent-5, tpan-1, try-13, ubh-1, unc-108, unc-115, unc-4, xbp-1, Y42A5A.1, Y43F8B.2, Y43F8B.20, Y43F8C.11,
Y47A7.2

Further genes annotated to more specific terms (184):
exc-7, cua-1, kin-15, snf-11, irx-1, arrd-17, Y60C6A.2, rimb-1, F35H12.6, F59A6.2, rund-1, srsx-35, npr-20, npr-5, nmr-1, M01H9.10, B0563.6, gon-1, sra-10, srd-35, ntr-2, gnrr-2, B0554.7, T11F9.22, nep-26,
clc-22, lin-41, M01H9.4, frpr-9, lgc-53, ceh-44, inx-2, bath-37, tag-89, H37A05.2, npr-14, ace-2, F42A9.9, H37A05.4, acr-2, K01A12.3, pcdr-1, Y57A10C.8, W07G4.5, frpr-10, osr-1, deg-3, T12D8.5, dkf-2, R07D5.2,
asic-2, ncx-3, aprt-1, glb-10, srb-2, glb-6, ceh-89, srb-3, cdk-14, tkr-3, mrp-1, pde-3, cnc-10, grl-24, T25B6.4, F26A3.5, ceh-39, pdfr-1, T10G3.8, unc-3, ncx-2, npa-1, Y57A10C.9, ceh-58, acc-4,
C41G7.13, pag-3, zag-1, rabr-2, gar-2, F13H6.5, W04C9.8, F35G2.1, srh-34, K05C4.9, kel-8, fbxl-5, B0244.5, M05D6.1, K02E10.5, bicd-1, gab-1, shw-1, F57H12.5, ztf-11, W04C9.5, dop-1, ceh-100, lgc-37, siss-1,
F40A3.7, ceh-74, npr-10, T05H10.8, ceh-30, best-23, clec-90, tag-191, nssp-1, linc-81, npr-15, cdh-1, F25B3.4, glb-23, ptb-1, twk-3, T19D7.5, sek-4, cutl-15, ceh-41, bus-1, gpa-18, nssp-39, gst-25, dsl-3,
dct-12, C25H3.20, ceh-21, nhr-46, scd-2, srr-1, acy-2, F53C3.6, ZK1307.7, K11H12.9, R06A10.1, ZK353.10, npr-8, ceh-82, rgef-1, R04B3.3, R12B2.8, eol-1, F53C3.4, D1014.2, ZK154.1, glo-2, ceh-88, flp-3, C35E7.7,
ncs-6, efn-4, fars-2, twk-32, ZK353.4, tkr-1, T14G8.2, dmsr-7, oct-2, frpr-4, acr-5, srh-35, F11E6.9, clc-8, C01A2.9, F49H12.4, let-756, dop-6, tmc-1, inx-8, rgs-1, gtr-1, gap-3, ceh-48, ceh-38,
F53C3.5, ins-1, sre-16, srsx-20, M02B1.4, C05E11.6, jkk-1, R06A10.5, D1014.13
